Compound: COUMARIN
Species: Homo sapiens
Database: Probes & Drugs

Targets (19):
- ACHE (acetylcholinesterase (Yt blood group)): biochemical pActivity 5.03
- CA1 (carbonic anhydrase 1): inhibitor; biochemical pActivity 5.51
- CA12 (carbonic anhydrase 12): inhibitor; biochemical pActivity 5.05
- CA13 (carbonic anhydrase 13): biochemical pActivity 5.04
- CA14 (carbonic anhydrase 14): inhibitor; biochemical pActivity 7.32
- CA15: biochemical pActivity 4.4
- CA2 (carbonic anhydrase 2): inhibitor; biochemical pActivity 5.04
- CA3 (carbonic anhydrase 3): biochemical pActivity 5.25
- CA4 (carbonic anhydrase 4): inhibitor; biochemical pActivity 4.69
- CA5A (carbonic anhydrase 5A): biochemical pActivity 5.03
- CA5B (carbonic anhydrase 5B): biochemical pActivity 5.28
- CA6 (carbonic anhydrase 6): inhibitor; biochemical pActivity 5.7
- CA7 (carbonic anhydrase 7): biochemical pActivity 5.48
- CA9 (carbonic anhydrase 9): inhibitor; biochemical pActivity 5.04
- LMNA (lamin A/C): biochemical pActivity 6.1
- MAOA (monoamine oxidase A): biochemical pActivity 4.39
- MAOB (monoamine oxidase B): biochemical pActivity 4.92
- MCL1 (MCL1 apoptosis regulator, BCL2 family member): biochemical pActivity 5.0
- SOST (sclerostin): biochemical pActivity 6.6
